Transcription factor: Olig2 (oligodendrocyte transcription factor 2)
Organism: Mus musculus
Source: TFLink, small- and large-scale evidence (part 3 of 4)

Targets, continued:
Rbp4, Fip1l1, Zfp114, Hspa1a, Dcun1d4, Siral2, Dck, Gpr63, Nfam1, Cyba, Plxna2, Pan2, Usp48, Foxn3, Cks2, Clspn, Gabrb3, Spns2, Clgn, Sumo3, Ripply3, Prox1, Ciapin1, Fasn, Lratd1,
Map3k8, Ipo8, Rlim, Dpf3, Nbeal2, Lrrk1, Mrpl32, Lck, Rngtt, Gal3st1, Brk1, Gpam, Etnk2, Pfn4, Sufu, Cnbd2, Iscu, Rpl41, Mettl8, Tubg1, Elmo2, Tmem39a, Tes, Kdm2b, Tmem263,
Rpl23, Tmcc2, Pla2g4e, Ext1, Tgm2, Zdhhc24, Tmem267, Kif18b, Tbx4, Cyp2j6, Nrdc, Atp5pf, Tbr1, Serac1, Abat, Apln, Wwox, Cnpy4, Tdg, Cnbp, Orc2, Gtf3c6, Spock3, Git2, Zfp3,
Six1, Oxct1, Efcc1, Kazn, Slc25a28, Hmx2, Cox18, Prr14l, Gucd1, Fbxo28, Tm2d3, Qars1, Gm5113, Slc2a9, Tedc2, Gm20696, Lig1, Tmem129, Hykk, Opn1sw, Lmntd1, Irx5, Slc49a4, Zfhx4, Epo,
Atp6v1f, Strip2, Emc4, Map3k9, Pramel12, Hebp2, Shld1, Gm20708, Chmp2a, Polr2a, Ncbp1, Tmem216, Slc66a1, Pacs1, Trim36, Tex30, Lemd1, Tspo2, Rad17, Pde1b, Ripply1, T, Or8b12b, Plcb1, Matcap1,
Crebrf, Senp8, Nr3c2, Klhl5, Nfkbib, Limd2, Myc, Prdm15, Chrnb2, Rfc2, Camkmt, Hspa5, Usp6nl, Rad51b, Pdcl, Pdlim2, Ddx6, Sema6c, Ankrd13c, Hook3, Spdl1, Ccni, Dcaf5, Pgs1, Kcna2,
Ppp1r3d, Prkci, Erlec1, Enkur, Six3, Atp6v0b, Trap1, Rae1, Ppp1r8, Mecr, Castor2, B3glct, Sugt1, Tgoln1, Mmp16, Farsb, Fam78a, Adap1, H2ac11, Map3k14, Atp1a3, Akap7, Phf19, Ca6, Ampd3,
Usp19, Boc, Pou6f1, 9030612E09Rik, Rev3l, Ass1, Tmco6, Pde5a, Ints8, Msantd3, Uqcc3, Pde6c, Mgat1, Rnf14, Arhgdia, Hexa, Dera, Clint1, Vps4a, Tyw1, Traf7, Atn1, Pdzd4, Xrn1, Ephb2,
Dock4, A830005F24Rik, Slc25a46, Osbpl6, Tbccd1, Hars2, D8Ertd738e, Lpin2, Rnf19b, Prelp, Tmem14a, Dock3, Shb, Atp2b4, Snx25, Acvr2b, Mrps7, Ipp, Gclc, Ankrd13b, Ctnna1, Atg4a, Mtf2, Rgma, Slc37a3,
Atp13a1, Efemp2, Rab8b, Mcm7, Eif2ak1, Exosc4, Bcap29, Enkd1, Chchd4, Rab2b, Antxr2, Cfap157, Acp6, Uba5, C1rl, Mei4, Timm17b, Osbp2, Cabyr, Slc12a4, Ube2v2, Marchf2, Mapk15, Map1lc3b, Fbxl18,
Phf5a, Cct3, Rgr, Brpf1, Zfp715, Skida1, Cul7, Fgl2, Mad2l1bp, Adrb2, Gnb2, Jakmip2, Nap1l5, Sc5d, 2010315B03Rik, Igsf9, Ehf, Macf1, Cmpk1, Plaa, Plin4, Tulp4, Pcbp4, Acsf3, Dennd1b,
Adamts7, Agpat2, Erich1, Dnttip1, Slc6a5, Tbc1d17, Dhx33, Rhov, Yod1, Thumpd1, Irf9, Eno3, Slc4a7, Mospd2, Olig2, Zfp773, Grina, Mcu, Ptrh1, Zfp493, Celf4, Zbtb6, Rhof, Dennd10, Brinp2,
Junb, Ift80, Nip7, Erbb4, Tbc1d2, Tpgs1, Naa80, Atosa, Tefm, Gfod1, Atp5mj, Itpr2, Hars1, Lcn9, Rbm8a, Vgll4, Sgo2, Lmod2, Ppp2r3c, Tet2, Fhip2b, Ralgps2, Mettl22, Aldh2, Ift43,
Ankrd22, Adrm1, Spsb2, Nos1, Traf3ip3, Gmcl1, Tnk2, Bcorl1, Tektl1, Large2, Cst3, Nr2f6, Cox7a2l, Lix1l, Kcnk2, Wdpcp, Casp1, Fundc1, Nxpe2, Ncan, Erp44, Fgfrl1, Ttc4, Ppp4r1, Sned1,
Rpa1, Btbd7, Rnaseh2a, Slc4a10, Tmem243, Gdi1, Ccnl2, Arf6, Ift57, Gpm6a, Ptma, Polr2c, Mme, Abt1, Cklf, Nagpa, Zic3, Psap, Isoc2a, Ttc1, Fbxo32, Usp49, Virma, Vps26c, Dcaf11,
Adam9, Ccdc9b, Rmnd5a, Prpf38a, Oxld1, Gm26965, Zfp830, Kif11, Pex14, Agmo, Odad4, Dnajb6, Polb, Cfap251, Zcchc17, Ttll13, Nop16, Cinp, Cox8a, Chaf1b, Cdkl3, Ncapd2, Cacna2d2, Mrpl9, Rabep2,
Cfap58, Scml2, Angptl4, Spaca9, Lars1, Rmnd1, Basp1, Slc22a15, Fbh1, Tmem183a, Ubxn2b, Bmp7, Mlh1, Mtnd4, Adprh, Ubac2, Pla2g3, Clcf1, Bcl7b, Wwtr1, Rfxap, Crmp1, Luc7l2, Cenpn, Tmem198,
Nop53, Ptpra, B4galnt3, Scpep1, Nemp1, Trmo, Cfap410, Tmem151a, Map2k7, Plagl2, Tatdn3, Arrdc2, Dnmt3a, Dnm3, Cfap119, Ephb1, Spag9, Elovl6, Vps33a, Scnn1g, Arih1, Ywhah, Kcng1, Phf23, Tmcc3,
Elmod3, Slc26a5, Nkain1, Appl2, Bod1l, Homez, Nf2, Elk1, Cyp4f14, Usp14, Arhgap18, Saysd1, Get3, Ppcs, Arhgap26, Aldoa, Hspb1, Zscan2, Tagln3, Capn15, Stx12, Psmd2, Pate2, Tor1aip1, Erg,
Ube2v1, Plpp3, Cyth1, Pphln1, Dok5, Tbc1d22b, Parp11, Sema6b, Pcolce, Grn, Vhl, Prkcsh, Fastkd5, Fbrsl1, Rbms3, Caprin2, Qtgal, Opcml, Entpd6, Slc25a33, Marchf1, Hspb6, Acad12, Tmem169, Pdzrn4,
Naa60, Adprm, Neurl2, Zfp704, Gss, Mtss1, Mid1, Pgap4, Il1r1, Txndc2, Nsd3, Akirin2, Zfp128, Btg2, Ankrd50, Hycc2, Wdfy3, Slc38a6, Shq1, Rrp1, Mrpl51, Tomm7, Fam187a, Chuk, Alms1,
Bbc3, Cald1, Samd1, Hs3st1, Nt5c2, Zfp408, E2f6, Cadm4, Asic3, Ccdc171, Trappc2b, Gm26920, Crem, Zeb2, Dbn1, Letm2, Ier3ip1, Hspb8, Mob4, Casq1, Pdss2, Esr2, Gpr39, Dbi, Clock,
Scn7a, Saal1, Tnnt3, Chchd2l2, Cdkl2, Or13c7d, Hcfc2, Gm14399, Bak1, Thada, Plrg1, Cdhr18, Oaf, H2ac13, Ankrd10, Smim35, Cep55, Cog2, Zfp518a, Parva, Pask, Hps1, Naglu, Odad1, Gsap,
Nrxn3, Fancm, Cyrib, Lrrc71, Vps28, Isca1, Galr3, Uba3, Glud1, Rragb, Pgpep1l, Psd4, Ddx18, Maff, Letm1, Vps45, Sebox, Nvl, Wdfy2, Nacc1, Gli2, Esco2, Gpr158, Sphkap, Sptb,
Smdt1, Ergic3, Ginm1, Gm42957, Blzf1, Zfp606, Lman1, Gm17606, Dhx16, Psenen, Cyb5r4, Slco2b1, Psmd7, Pbdc1, Atm, Cct2, Trappc2l, Dclre1a, Zfp608, Htra1, Tnnt1, Myl6b, Zfp821, Polh, Pus7l,
Psmb7, Zdhhc5, Dstyk, Ldha, Snx7, Itpkb, Drc10, Tmem121b, Lsm2, Dynlrb1, Rnf4, Lnx2, Coq8a, Pcmtd1, Mul1, Syt10, 8030441M13Rik, Klhl9, Tgif2, Phka2, Pex11a, B3gnt9, Serpinf1, Ttc39c, Hdac8,
Tma7, Fscn1, Shisal2b, Txndc12, Ccdc117, Akap17b, Tial1, Recql5, Fam135a, Ipmk, Ddx39a, Sec14l2, Spire1, Dusp1, Alpk1, Rasgrp3, Cspg5, Coro1a, Sec61bl, Ago2, Eif3l, Mgme1, Ufl1, Plpp6, Mettl27,
1700056E22Rik, Eif4e2, Sh2d6, Nedd4l, Sec13, Rnase4, Pwwp2a, Cdh10, Zfp948, Kcnc3, Smg5, Tmem256, Snrk, Grm8, Prr3, Polr2f, Dennd6a, Btbd17, Dyrk1b, Dusp23, Slbp, Sesn2, Ska3, Htr6, Mrpl34,
Pde4a, Cfap57, Wdr45b, Klf16, Ocel1, Hapln4, Fxn, Arhgef12, Trmt1, En2, Nek4, Gm20695, Stox1, Zfp580, Srsf5, Acot2, Aldh1l2, Ntan1, Ccnd1, Psmd3, Dhx36, Zfp653, Flvcr1, Fam161a, Rhobtb1,
Pafah1b1, Fis1, Lmnb1, Ppp1cc, Fars2, Brpf3, AW146154, Dcaf6, Rab28, Bloc1s6, Rpl22, Spata13, Smim30, Prokr1, Tnks, Dnah6, Siah1a, Rmdn3, Ctnnal1, Osbpl3, Prmt2, Dnajb4, Kat14, Slc52a3, Zcwpw1,
Cnep1r1, Tppp, Fmo1, Tbc1d14, Dmwd, Ndufa8, Sgip1, Smarcal1, Sbno2, Snapc4, Mapkap1, Pitx3, Mx2, Ska1, Otub2, Ldaf1, Scg2, Ppm1h, Gadd45a, Gtf2ird1, Dhx38, Atg9a, Mboat7, Prkrip1, Herpud2,
Ssc5d, C2, Drc8, Wdr90, Stx17, Hexim2, Dgkb, Ano5, Hnrnpr, Haus3, Ptgfrn, Trim2, Macir, Irs2, Ramacl, Ahcy, Spata2, Nanp, Cfap46, Mc5r, Dctn4, Slc35f6, Mrpl44, Cmtm6, Zfyve19,
Sertad2, Pbx3, Lancl1, Pex1, Rabac1, Tmem176a, Hs3st5, Mog, Czib, Cfap52, Hes3, Cdc27, Nyap2, Ube2q2, Zfp41, Ggcx, Rps23, Zbtb41, Tab3, Cyp4f40, Txnip, Ccdc30, Ift27, Mcm8, Mcee,
Mims2, Dnm1, Kif22, Hint1, Cstb, Btc, Ppp1ca, Nme2, Gli1, Bfsp1, Tbc1d2b, Canx, Wfdc3, Ccz1, Yif1a, Zfp617, Birc5, Rcan1, Pate10, Zc3h12c, Dpp8, Tmc6, Gm20521, Sephs1, Eya1,
Ssrp1, Cars1, Polr3e, Plod3, Gls2, Ppp2r1b, Elavl3, Scaf4, Lap3, Dgkq, 2310033P09Rik, Drg2, Clptm1, Syt5, Rfk, Tgfbr2, Nsun6, Ndufab1, Arih2, Dcc, Recql4, Ctbp1, Mrps34, Nipbl, Rnf26,
Hs6st1, Igf2bp1, Rell2, Pla2g5, Fau, Nudt21, Ptpn6, Pold4, Elovl2, Vtn, Fas, Ino80d, Ccdc141, Paip2, Ncaph, Zfp941, Arhgef37, Copz1, Papln, Ddx43, Ptges3l, Ccin, Rpl10, Entrep3, Il1rap,
Sfmbt2, Nucleolin, E2f5, Ddx50, Nlgn2, Ddah2, Tmem217, Eef2, Ran, Usp21, Map3k2, Podxl, Dhrs13, Mns1, Dusp9, Jpt2, Vwc2, Rhoq, Rcc1, Ttc12, Acbd5, Plekhm2, Slc35a2, Ptgs1, Vwa1,
Sik1, Adss2, Mical2, Rnf207, Oscp1, Dab2ip, Utp15, Sntb1, Mospd1, Haus7, Inka1, Dkc1, Pole, Faap100, S1pr2, Slc6a17, Cib2, Gpatch1, Pth2r, Aig1, Nrde2, Afap1l1, Atp13a2, Gm28041, Patl1,
Ap2s1, Pot1a, Sipa1l3, Fam98c, Fbxo39, Copb1, Chek2, Zfp426, Zfp710, Yy2, Ywhag, Hddc2, Slc22a17, Trim23, Cdk8, Rhoa, Zfp748, Stambpl1, Zfp1006, Prpsap1, Por, Aak1, Kif20b, Tmsb10, Pld2,
Obsl1, Gns, Bpnt2, Gemin6, Nubp2, Etf1, Rock1, Fam53b, Noct, Fdx2, Plek, Rab24, Bclaf1, 4933407L21Rik, Tmem89, Stau2, Ifit3b, Kifc2, Fam91a1, Tacc3, Trmt10b, Coro1c, Clcn4, Sae1, Lrp11,
Cyb5d1, Cdc37, Efcab6, Htr5a, Coa6, Abraxas1, Clk2, Ypel1, Pwp2, Xylt1, Klk6, Mgat5b, Riox1, Tmem8b, Klhl35, Irx1, Cnot3, Adnp2, Ppil2, Pbx1, Naa15, Gabrb1, Tada1, Arfrp1, Emx2,
Htr2b, Nos1ap, Map4, Zfp1008, Uqcc4, Mrfap1, Syp, Nkpd1, Pdcd7, Rasl2-9, Nupr1, Asb15, Gas6, Gpatch11, Asphd2, Vgll3, Klhl32, Pkd2l1, Ankrd42, Wdr70, Calca, Vopp1, Lhx4, Tub, Ptp4a1,
Dpp9, Ranbp3l, Siglech, Ccnt1, Fate1, Aldh7a1, Fam90a1b, Pou3f2, Mrps35, Wdr19, Gzmn, Mroh5, Riok2, Podxl2, Ttll4, Arl14ep, Kti12, Nosip, Selenof, Glb1l2, Tmx1, Zfp286, Asb3, Zdhhc17, Ano4,
Zswim8, Gm19684, Piga, Col27a1, Mto1, Bok, Mapda, Spry4, Cacnb4, Lpcat4, Exoc5, Wnt5a, Grb14, Rab7b, Slc25a44, Hes1, Cdc25a, Whrn, Tle1, Snrnp40, Atp9a, Haus8, Mpv17l, Etfbkmt, Amotl1,
Agtrap, Msrb1, Paf1, Pih1d1, Pou3f3, Pced1a, Pip4k2a, Pdzd2, Alg11, Slc29a3, Gnb1, Bambi, Gm10717, Anp32a, Gas2l3, Snu13, Sgo1, Cox11, Filip1, Tpm4, Mboat1, Cdk9, Dus2, Igfbp2, Sec31b,
Grm2, Aipl1, Lemd2, Moxd1, Tnfsf18, Snip1, Rhot2, Rnf32, Mat2a, Hes2, Gnptab, Mta2, Pmel, Cdh2, Tmem120a, Cog3, Cetn2, Ubr1, Gm20604, Pank1, Rbmx, Fam168a, Zfp148, Tmem161a, Exosc7,
Glo1, Mtus2, Minar1, Sertad4, Itpa, Sema4d, Caml, Wdr6, Stpg1, Ddhd1, Bmi1, Nphp1, Psmb1, Zmym2, Pxn, Arhgef9, Rab43, Spg21, Imp4, Atp5mg, Nsg2, Commd2, Arl15, 5730596B20Rik, Klhl7,
Spata32, Tmem127, Rassf3, Klf2, Selenos, Cdk12, Mast2, Uqcrh, Stxbp5l, Dtx2, Cpeb1, Sec24c, Pcnx2, Carf, Reep5, Gabarapl2, Dync1li2, Slc2a6, Tnpo2, St6galnac6, Plekhm1, Smim7, Zfp354b, Zfp382, Pdgfa,
Spryd4, Rrp9, Gsto1, Garin5a, Homer1, Mdfic, Lysmd4, Mctp1, Pex3, Tpmt, Pacsin2, Nherf1, Hmces, Rab22a, Pgk1, Cidea, Pik3r5, Rbak, Ryr3, Pde8b, Zfp882, Ado, Togaram1, Ndufb9, Lrrc41,
Gm2a, Kcnh6, Tafa3, Slc1a2, Zdhhc23, Ep400, Ewsr1, Ythdf1, Snrnp48, Rab13, Lamp5, Rasgrf1, Aire, Sct, Izumo4, Dcph1, Lrrc57, Surf2, Coxfa4, Pip4k2c, Tgif1, Sncb, Gsx1, Prkcz, Mrpl13,
Zfp729b, Gucy1b1, Psmg4, Enox1, Adra1a, Hlx, Gm20449, Dlec1, Fancb, Arl2bp, Cmya5, Maf1, Tmx3, Urgcp, Foxk1, Ptprz1, Mbd6, Adcy9, Cmtr2, Or2t43, Pfn2, Ube2d1, Slf1, Zfp281, Mettl25b,
Sybu, Hepacam2, Gpn3, Bckdk, Slc16a3, Tmed1, Tnfrsf23, Csgalnact1, Trim71, Dedd2, Mix23, Elovl7, Eif2s1, Rhbdd2, Arhgap4, Dcn, Msmo1, Ski, Scyl2, Galk1, Rpp21, Ube3c, Capn10, Hat1, Tbp,
Ints6l, Phrf1, Tia1, Nup50, Rnf25, Lsm4, Ccdc51, Sprtn, Psmd9, Ubqln1, H2-Aa, Tmem115, Slc22a12, Kiss1r, Mrpl41, Psmd6, 2210016L21Rik, Vat1, Tcp11l1, Dpf2, Polr1d, Fetub, Grid2, Ppm1f, Fam20c,
Iqck, Kctd6, Nav2, Ehd1, Errfi1, Ptdss2, Tepsin, Bud13, Trp53inp2, Frmd4a, Rab7, Lsm14b, Gabra4, Rpsa, Rnf138, Irag2, Garin1a, Efcab12, Eif3c, Psmb8, Thumpd2, Serpine2, Hdac6, Apc, Coro6,
Pkd1, Fh1, Nup58, Rbm6, Hectd3, Abcb6, Yipf4, Morc4, Arhgdig, Sart3, Ndufc1, Vangl1, Rab11fip3, Brd4, Rsph4a, Rpl32, Med30, Spry2, Slco5a1, Cep162, Dna2, Fnbp1, Sec14l5, Sox17, Supt16,
Pgam1, Adat3, Mast1, Itga8, Rad23b, Grk6, Klf3, Sgsm2, Zfp950, Hspa14, Osbpl5, Arl1, Gid8, Dapk3, Bbs10, Dync2h1, Rasd1, Tapbpl, Lrrc14b, Sh3bp2, Plec, Mpdu1, Dhrs11, Csnk1g2, Dnm2,
Def6, Gm5431, Neurod1, Golph3l, Angpt1, Prrt3, Rc3h1, Sulf2, Ciart, Cox5b-ps, Gon7, Slc4a4, Chka, 2410002F23Rik, Elof1, Upf2, Fut9, D5Ertd579e, Sipa1, Zfp791, Sppl2a, Rpl23a, Gars1, Pde11a, Stard7,
Ppp2r5c, Cbln2, Ralgps1, Acin1, Fto, Cacna1a, Pax5, Ddx59, Xpnpep3, Mkln1, Tulp3, Llgl1, Enox2, Tpi1, Hibadh, Dkk3, Zfp688, Exoc2, Mapk3, Rpl13, Zfp595, Tpcn2, Mtfmt, Etv5, Snx18,
Cars2, Smagp, Ndufa5, Irf2bp2, Pdha1, Xrcc2, Slc32a1, Polr3a, Akap12, Eftud2, Tor1b, Kcnh1, Polk, Iqcc, Cibar1, Atp8b2, Phox2b, R3hdm1, Fndc4, Atp2a2, Ankrd37, Cdca4, Frmd4b, H2ac7, Taf9,
Impa1, Dync1li1, Rbp2, Nmb, Zfp809, Epc2, Acsl1, Ercc6l2, Rbm42, Cebpa, Azin2, Cyp2j9, Fan1, Mrps9, Hmgb2, AW554918, Aldh4a1, Map2k1, Faf2, Ifngr1, Fam221a, Smad3, Il10ra, Slitrk3, Sh3tc2,
Aamp, Peg12, Gstcd, Ch25h, Anks1b, Mcrs1, Zfp277, Rpusd1, Rnasek, Rarg, Pak1ip1, Scamp3, Xbp1, Fam168b, Rgs3, Rgs8, Lrrc46, Nxt2, Papola, Lrrc8a, Epb41l4b, Pus3, Ddx19b, Ndnf, Cenpt,
Ascl1, Mlkl, Ercc2, Arrdc3, Lypla2, Arfgap1, Rad54l, Tmem231, Ttll11, Cd320, Cnpy1, Khdrbs1, Chst10, Mocs1, Srsf9, Nbea, Lsm12, Ppp2ca, Ddx20, Misfa, Rps12, Bmp8a, Gm3646, Sdc1, Dennd2c,
Mbtd1, Rab10, Lrrn4cl, Ciz1, Bnip2, Dnajc19, Edil3, Lrsam1, Axin2, Acbd4, Fbln1, Sgca, Ears2, 1700001O22Rik, Ephb4, Ulk2, Mylk3, Or8c10, Cldnd1, Wdr48, C2cd4d, Slc48a1, Oscar, Sigmar1, Dicer1,
Cd248, Mark1, Fam227a, Aldh1b1, Slc3a2, Drc11, Hmox2, Ubr2, Pola2, Hus1, Hmgn2, Ift172, Ca2, Ctnnb1, Plk3, Gspt2, Ahsa1, Fam47e, Sec16a, Nmnat2, Cr2, Gphn, Gabpa, Pygo2, Pgap6,
Mtmr10, Rnf44, Eomes, Btbd8, Arv1, Nr1h4, Mgmt, Cryba1, Ing1, Chrm5, Xpnpep1, Slf2, Them6, Ier5l, Ccdc50, Klf4, Ccdc110, Macrod2, Gatb, Pusl1, Pcnt, Ppp3r1, Ccdc122, Sgsm3, Eeig2,
Slc25a30, Setd2, Itfg1, Paqr4, Prpf8, Mmp28, Map6d1, Tcim, Hnrnpa3, Dusp12, Sirt3, Tfdp1, Rsl1d1, Ccp110, Tma16, Prdm4, Taf13, Rab40c, Sec14l1, Rcn2, Stk3, Sdhd, Fzd4, Cadm2, Tmem81,
St8sia6, Nek3, Lgals9, F830045P16Rik, Gpank1, Mtor, Osbpl11, Il27ra, Rps27l, Ak4, Pcdh15, Celf1, Psat1, Vars1, Pigt, Spg7, Creb5, Eif4b, Lhfpl4, Zc2hc1a, Neurog1, Rbm12b2, 1700010I14Rik, Nkx2-9, Thoc6,
Sarnp, Brat1, Reck, Umad1, Elk4, Armc8, Zc3h18, Tbcel, Hif1an, Rragc, Ascc2, Wdr93, Abhd14b, Gm9996, Slc46a1, Hspa13, Maskbp3, Rab11fip4, Coq3, Lrwd1, Abcf1, Tmf1, Ccdc106, Galnt14, Cage1,
Ccdc71, Trappc3, Sh2b1, Shisa9, Tceal3, Iigp1, Phykpl, Tspo, Grip1, Prob1, Jmjd8, Gamt, Tvp23b, Gm14326, Samd5, Nwd1, Ttc28, Npc1, Habp4, Atxn7l3b, Zyg11b, Aifm1, Aif1l, Afmid, Atp11c,
Cys1, Fmr1, Zfp51, Tspan33, Zfp959, Zfp414, Ppp2r5a, Mpst, Nsfl1c, Bahd1, Crbn, Lrrc4c, Usp22, Speg, Defb42, Exd2, Mapk9, Pakap, Cops2, Pcdha3, Dgkh, Sema4a, Tarbp2, Spata33, Lmln,
Greb1l, Mllt3, Chst11, Prxl2b, Spring1, Rab5a, Fgd4, Ydjc, Sox5, Tmem131l, Cyb561d2, Or12e9, Unc119b, Sema4b, Wdr55, Bst1, Mia3, Mafa, Kif14, Csnk1g1, Sp1, Cul4a, Ddx41, 3110082J24Rik, Rmi1,
Prxl2c, Ninl, Rora, Inpp5k, Casz1, Ralgapa2, Tmem43, Setd3, Gm13090, Nup88, Cenpi, Rpl30, Trpa1, Fahd1, Sgpl1, Senp2, 1600014C23Rik, Depdc1a, Armcx1, Lrrc45, Nln, Hspb2, Cplx2, Cbx4, Map7d2,
Zfp507, Cep120, Ddx27, Tnfrsf13c, Tsc22d4, Rps6kl1, Nt5c1a, Abca7, Drc7, Rhebl1, Ndc80, Zfp825, Tut7, Scamp1, Ano8, Trappc8, Ddost, Lrig1, Gpat4, Sertad1, Ppp2r3a, Timm9, Ccdc59, Atp5me, Gng5,
Cd46, Vcf1, Rbm14, Mfsd1, Spg11, Prnd, Zc3h13, Tasp1, Pes1, Lars2, Hexd, Dnah5, Uqcr10, Tmed8, Limch1, Srcap, Ostf1, Lpin3, Jagn1, Phactr2, Dcxr, Rab30, Zfp879, Tsg101, Sinhcaf,
Vps8, Tcstv6a, Tshz1, Irs1, Prn, Or52ab7, Exoc4, Adam22, Scyl3, Mmp25, Ptger2, Ube2c, Pot1b, Tcea1, Ephx1, Usp33, Gucy1b2, Exog, LTO1, Dusp7, Ppard, Tenm2, Kcnip3, Cenpx, Chmp5,
Nelfe, Xkr4, Ralb, Elf2, Fuca2, Comtd1, Fam89b, Cdk5rap3, Spout1, Fam174a, Fam222a, Zfp113, Parp3, Gpr62, Ndp, Vamp2, Zfp568, Oga, Slco3a1, Eeig1, Prpf3, Katnal2, Cd70, Gid4, Suox,
Tcf19, Arl6ip1, Ifi44l, Max, S100a16, Cep19, Prc1, Gna14, Arl13b, Nme7, Slc2a1, Lgals3, Med11, Dipk1b, Ube2e2, Pepf, Cpeb4, Scube3, Tfap4, Gm6034, Zbtb38, Gdap2, Pde4d, Arsk, Tnni1,
Ints13, Cpsf1, Xrra1, Clk4, R3hcc1l, Afg3l1, Bbx, Kif2a, Brf1, Hnrnpab, Zbtb12, Retsat, Lipg, Ogfod1, Ntrk2, Dnah2, Nipsnap1, Ern1, Slc12a2, Ccdc77, Nubpl, Tatdn1, Celf5, Hlf, Nt5c3,
Gm27021, Haspin, Polr1g, Nfx1, Rps11, Trip12, Slc6a9, Rbm22, Kdm4d, Macroh2a1, Rbm33, Casq2, Mrrf, Mettl23, Ap3m2, Eif3j1, Slc10a3, Isoc2b, Hook2, AU041133, Fam178b, Tbc1d7, Slc41a2, Dlgap4, Cimap1d,
Tmem177, Ralgapb, Slc35f5, Mbd5, Tfrc, Hmg20b, Exo1, Man2a2, Haus5, Cxxc1, Kif20a, Zfp523, Mgst1, Ndufa6, Rlbp1, Pex11b, Ppp1cb, Idh3a, Ccnt2, Ndufs4, Notum, Aprt, Sfrp4, Exosc8, Lingo3,
Ccser2, Nab2, Numbl, Snx14, Slc25a15, Nrf1, Qser1, A2m, Micos10, Haus6, Nop2, Smad7, Abhd17b, Nup43, Fbxl19, U2af2, Stam2, Ndc1, Dnajb11, Gm28308, Ranbp2, Trpc1, Kpnb1, Entr1, Bmal1,
Psmc6, Herc6, Ctdspl2, Ska2, Alkal2, Sema3d, Tmem234, Ngrn, Epb41l5, Fgd6, Ndufs6, Usp13, Ctnnbl1, Rhog, Mpp2, Spta1, Map2, Tdh, Ctnnbip1, Pla2g2c, Cracr2b, Hoxa10, Vps41, Gyg1, Milr1,
Mbd3, Vma21, Fxyd6, Armcx4, Slco2a1, Azin1, Pef1, Dph7, Traf4, Slc6a12, Palb2, Mark2, Rrp12, Zbtb18, Meaf6, Fam43b, Rps10, Timcc, Sdhaf3, Tmem50a, Ccdc61, Lamc3, Lamtor2, Vps36, Luc7l,
Dnajc16, Med21, Rassf8, Rmp64, Cenpc1, Sfxn2, Ogn, Bcor, Usp54, Abtb3, Arpc3, Pyurf, Gpbp1, Hapln3, Arl6ip4, Cited1, Slc24a3, Slc8b1, Foxk2, Pja2, P3h1, Cdnf, Ppp1r14c, Cep97, Ahi1,
Itgb6, Cdk14, Slmap, Oxsr1, Relch, Katna1, Fzd10, Mpc2, Gm9936, Gpc6, Scamp5, Dtx3l, Dlg4, Atg13, Scai, Adgrl3, Igfbp4, Fastk, Nagk, Nudt18, Wdr76, Map3k5, Arnt2, Zc2hc1c, Itpkc,
Dhx9, Wdr33, Traj40, Tmppe, Cdc37l1, Zfp629, Heatr6, Susd6, Gm43720, Plscr3, Pear1, Mlc1, Wdr83, Zdhhc7, Nampt, Atat1, Tdrkh, Lpar1, Tesmin, Akip1, Trub1, Rnf170, Tnfaip3, Rnase1, Glyr1,
Zhx1, Ncs1, Tm9sf2, Mrpl1, Dus3l, Zxdc, Dgkd, Celf6, Sord, Rtl8c, Pde12, Pidd1, H2-Q7, Ccdc87, Slc4a11, Orc6, Mus81, Mcam, Pfdn4, Adat1, Ippk, Trappc13, Mzt1, Ubald1, Igtp,
Braf, Cep78, Zbtb17, Rhd, Katnal1, Serpinh1, Ift81, Pja1, Tap1, Fbxo16, Crebzf, Daam1, Cdc14b, Sh3bp1, Ssu72, Poll, Fbxw2, Ankrd17, Atp6v1b2, Slc38a10, Adck1, Hoxc11, Acot8, Lipt1, Ppp2r2a,
Ugp2, Pip5k1a, Tpgs2, Chrnb4, Gpcpd1, Prss36, Prmt7, Tmub1, Nptx1, Calm2, Mtus1, Tmem126a, Ercc6, Wbp4, Cfap45, Ssbp3, Atf5, Mafg, Shmt2, Nipa2, Thrap3, Ncald, Gapdhs, Zc3h14, Slc6a13,
Glt6d1, Nup85, Cttn, Gtf3c5, Slc2a10, Map4k4, Niban2, Sp7, Morn2, Ank, Ube3a, Mfsd8, Mkks, Stk39, Pdcd2, Calr3, Tpd52, Slc23a4, Dipk1a, Sertad3, Sycp2, Zfp235, Hoxc4, Ywhaz, Rpgrip1,
Fndc11, Ttc32, Sik3, H1f4, Ifnar1, Trib1, Etnk1, Ubap2l, Sipa1l2, Hikeshi, Ndst4, Eif4g1, Tfip11, Rps24, Clec12b, Iws1, Wipf2, Rcn1, Fbll1, Bik, Mfap4, Ubqln2, Kcnmb4, Itpk1, Utp11,
Lrtm2, Mfhas1, Vrk1, Chkb, Man2c1, Trappc6b, Fmnl1, Coa3, Bach2, Dusp5, Yif1b, Cpt1a, Or8k3, Gpr146, Ggt5, Alad, Cntn4, Akirin1, Wipi2, Mex3c, Spata31f1a, Yju2b, Fut10, Epb41l1, Prss28,
Ets2, Mpdz, Ica1, Zfp706, Mapk1, Flt3l, Grb2, Ccdc74a, Zfp865, Mideas, Cdc42bpb, Nxf1, Rpp30, Rpap3, Il6, Ino80e, Myh3, Zfp263, Dars1, Magt1, Cbx6, Serpinb6a, Zbtb1, Gucy1a2, Fam151b,
Zfp772, Rnf20, Zscan25, Jdp2, Btg1, Trmt1l, Qsox2, 9430015G10Rik, Tmem130, Ncor2, Rgs12, Dsel, Slc35a4, Baz2b, Dnajc5, Hirip3, Vrk3, Adam11, Parg, Borcs5, Gorasp1, Rps15a, A330017A19Rik, Slpi, Cdca8,
Maged1, Dbh, Slfn9, Selenok, Ak6, Selenow, Mroh7, Bag4, Shisal1, Plppr3, Eif2d, Vps13c, Btbd9, Arfip1, Exoc1l, Fam13c, Ebpl, Ccno, Gng2, Synpr, Tfap2b, Clpx, Cxcl10, Naa38, Nav3,
Smg9, Plekhb2, Ube2e3, Slc39a10, Col26a1, Ggnbp1, Akap9, Cmc4, Lrrc3c, Polr1a, Abhd14a, Ankrd28, Rorb, Kat8, Pex13, Rrm1, Areg, Endog, Kalrn, Chrm3, Lmntd2, Mkx, Ttc27, Evi5l, Syt7,
Plbd2, Cep170, H4c1, Eef1akmt3, Ube2t, Prmt9, Zfp952, Clec4g, Slc38a1, Morf4l1, Uprt, Hecw2, Dync2li1, Atf6b, Amd1, Creg1, Mlst8, Atf7, Scn8a, Mdh2, Washc4, Nelfb, Csnk1a1, Alkbh3, Rbbp6,
Prkg1, Mogs, Anapc1, Ptpa, Idh1, Zim1, Ift74, Nectin1, Tmbim4, Ing2, Snapc5, Pgbd5, Cep112, Stam, Ahcyl1, Trmu, Ddx19a, Skic8, Pierce2, Zfp184, Apbb1, Camk2n2, Cfap61, Cct5, Ccdc174,
Mesd, Mlxip, Smox, Smad2, Vapa, Pccb, Fyn, Hfe, Tmem143, Smarca5, Prpf19, Dmap1, Ormdl2, Lgr5, Slc25a25, Helq, Thsd4, Cfap97d2, Slc27a3, Bcat1, Prdx6, Amn1, Mocs2, Nf1, Guk1,
Aurkb, Dusp14, Rest, Opa3, Fadd, H2bc21, Pald1, H2-T10, Ago1, Taf10, Cyp2d22, Fam3c, Tcea3, H2ac4, Rrp8, Ppih, Kcnd3, Kmt5c, Ccny, Scn2a, Atp6v1g1, Ube2k, Gpatch8, Hnrnpa1, Pign,
Tnip2, Gstm4, Mn1, Szt2, Eif3f, Pa2g4, Eif5, Il6st, Mynn, Disp1, Mycbpap, Inpp5a, Kif5b, Rln1, Spin4, Dchs2, Wrnip1, Tsnaxip1, Ppdpf, Nt5m, Serp1, Agpat1, Pheta1, Api5, Rpl28,
Tob1, Phkg1, Ash1l, Elac2, Rint1, Kcnn2, Wdcp, Utp6, Dst, Mt3, Cenpl, Sh3d19, Zfand2b, Snrpe, Slc7a6, Gprasp2, Irf2bpl, Susd5, Nme5, Ahctf1, Tax1bp3, Abhd17a, Smarca4, Icmt, Smim20,
Mff, Creld1, Exd1, Hkdc1, Hyls1, Grpel2, Cdk2, Gm21992, Cyren, Mllt11, Pak5, Rnf217, Sin3a, Memo1, Spaca6, Cxcl11, Gtf3c1, Dpyd, Ap2a2, Cacng2, Vps13d, Xtbd1, Acer3, Setd5, Otud7a,
Gfus, Mon1b, Pdf, Plekho2, Oxsm, Catip, Cdc14a, Ehbp1, Stra6, Fbxo5, Alkbh5, Cd37, Mtmr9, Malt1, Fndc8, Kmt5a, Plppr2, Pspc1, Alg5, Gmppb, Dbnl, Fam220a, Ntm, Gmpr2, Ppm1l,
Tanc2, Snx2, Creb3l2, Pdzd9, Gm826, Mras, Efs, Med12, Tm6sf1, Prkar2a, Klhdc1, Shroom3, Plch2, Itgb4, Mgat3, Ebna1bp2, G0s2, Rps21, Cntn1, Pdpk1, Plcd4, Kyat1, Glrx, St6gal1, Rcan2,
Abl1, Nck2, Dnah11, Sass6, Cerk, Zfp691, Ubtd2, Clpp, Cct7, Lrrtm4, Zfp563, Aplf, Pet117, Tssc4, Bcl2l12, Nradd, Tmem50b, Rbis, Pla2g15, Tmem167b, Pdia4, Mamdc2, Zfp282, Zfp276, Trip11,
Insyn2b, Cpne1, Ptrhd1, Rpl39, Pcdhb10, Gtf2f2, Alyref, Rufy2, Cdc42se1, Stub1, Tmed3, Mtss2, Ddi2, Cntn6, Mtx2, Zcchc10, Kif9, Mettl4, Dhfr, Ctbp2, Sidt2, Pfdn5, Jade1, Pdhx, Dgkg,
Psrc1, Msh3, Ylpm1, Rps19bp1, Ddx47, C1qtnf6, Ddx17, Rprd2, Tsc1, F2r, Zfp945, Ctdspl, 4930558K02Rik, Marcks, Esf1, Rbbp4, Slc45a4, Pheta2, Aplp2, Ganab, Myo1e, Ro60, Mtrr, Pim2, Amt,
Atf2, Rasl11b, Pgpep1, Il6ra, Slc9d1, Clec4f, Abhd15, Vps52, Zfp768, Taf1c, Pdcd4, Dusp19, Negr1, Zfp667, Pabpn1, Gm4491, Uri1, Fndc10, Dop1b, 4833439L19Rik, Bcap31, Adcy10, Gramd2b, Cs, Ark2c,
Adi1, Nppa, Unc80, Diablo, Prima1, Cdhr1, Rapsn, Foxred2, Ebag9, Strn4, Lamc1, Cryzl1, Bop1, Eif3b, Pip4k2b, A730049H05Rik, Kars1, Sgcz, Rab11fip1, Adamts6, Filip1l, Dync1i2, Hoxa7, Fam217b, Cdca3,
Nuak1, Cybc1, Hspd1, Hgh1, A930009A15Rik, Ovca2, Ercc3, Zswim6, Zfp362, Eif3h, Pigm, B2m, Stpg4, Zfp318, Top2b, Brwd3, Atg101, Pik3cd, Tmem107, Omg, Mcf2l, Nr2f1, Zmynd11, Retreg3, Robo3,
Tsc22d1, Cdipt, Aars2, Cftr, Cd82, Ccdc127, Jhy, Tmem170, Gosr2, Pus10, Ctxn1, Sirpa, Tmed2, Tigar, Dpysl5, Nufip2, Rell1, Rhbdd3, Sf3a1, Slc35b4, Arl6ip6, Nkiras2, Araf, Ddo, Gins2,
Eri1, Gm21985, Pcgf2, Rxfp2, Josd2, Yars1, Fbxw7, Urb1, Txnrd2, Mrgpre, Gsg1l2, Casp6, Usp43, Fam185a, Purg, Apba1, Abhd6, U2af1, Taf1, Surf1, Coq10b, Mrps17, Zfp2, Zc3h7a, Unk,
Slc9a7, Gnai2, Klhl15, Osbpl7, Lims2, Setdb2, Ap1ar, Lin54, Rtcb, Rsph14, Otub1, Glis2, Usp27x, Ociad1, Krtap12-20, Prelid3b, Cbx8, Fpgt, Catsper2, Orc1, Timm44, Septin10, Smpd3, Asic2, Yaf2,
Glis1, Rab23, Tdrd7, Gtf2a1, Cped1, Arl6ip5, Cstdc2, Depdc5, Cenpk, Nsun7, Cdhr4, Polr3c, Spag7, Gnao1, Atg4d, Clec16a, Xpa, Alcam, Nrxn2, Cep164, Nadk2, Cdc42ep2, Wbp1l, Zc4h2, Sod2,
Nhlh1, Ankrd16, Ddx54, Cd164, Msl2, Pfdn1, Tomm70a, Dgcr2, Cog5, Erlin1, Kremen1, BC024139, Clasp1, Slc2a5, Kifc5b, Tmem220, Fbln5, Rab35, Chmp1a, Mafb, Ino80c, Cox17, Slfn8, Uchl3, Arhgef2,
Spidr, Mmp23, Glmn, Elp2, Prdm1, Amigo2, Pno1, Fcmr, Sub1, Egr2, Zfp46, Zbtb43, Atg9b, Mtarc2, Tspan4, Prickle1, Serpina3n, Cnot7, Copg2, Dpysl4, Erp29, Nop10, Hdc, Mrps18c, Pam
